Organism: Homo sapiens
Source: miEAA, NPInter mature

microRNAs (6):
- hsa-miR-424-5p
- hsa-miR-501-3p
- hsa-miR-302a-3p
- hsa-miR-3681-3p
- hsa-miR-502-5p
- hsa-miR-361-3p

microRNA set: AL353671.3
